GO term: positive regulation of smooth muscle cell proliferation
Species: Canis lupus familiaris
Database: Gene Ontology annotations
Description: Any process that activates or increases the rate or extent of smooth muscle cell proliferation.
Identifier: GO:0048661
Synonyms: positive regulation of SMC proliferation; up regulation of smooth muscle cell proliferation; up-regulation of smooth muscle cell proliferation; upregulation of smooth muscle cell proliferation
Parent terms: is a positive regulation of cell population proliferation; is a regulation of smooth muscle cell proliferation
Regulates: positively regulates smooth muscle cell proliferation
Child terms with annotated genes: positive regulation of vascular associated smooth muscle cell proliferation (17)
Aspect: biological process
Evidence codes: IEA electronic annotation; ISS sequence or structural similarity

Genes annotated directly (2):
- PDGFB (platelet derived growth factor subunit B): involved in, IEA; ISS
- PDGFRB (platelet derived growth factor receptor beta): involved in, IEA; ISS

Genes annotated directly: involved in, IEA (15):
AIF1 BMP4 CDH13 EDN1 HBEGF HES5 HMOX1 ID2 IL6 IL6R NR4A3 SERPINF2 TGFB1 THBS1 TNF

Further genes annotated to more specific terms (14):
ADAMTS1, BMPR1A, DNMT1, ERN1, FGF9, FOXJ2, JUN, LDLRAP1, MEF2D, MFN2, MMP2, MMP9, P2RY6, RGCC
